HOXD10 (homeobox D10)
Homo sapiens, ChEA3 tissue library, other lower GI

Content: genes co-expressed with the factor in samples of this tissue

Co-expressed genes (300):
PRRX1, FOXL2NB, KIF26B, EDA2R, ANTXR1, S1PR3, PCDHGB2, PCDHGA9, MTND4P14, NR2F2, GPNMB, ACVR1, FAP, PCDHGA7, XPOT, SPOCK1, ALDH1L2, PCDHGB7, BACE1, SLC2A10, SERINC4, PPM1AP1, SETD7, TEAD1, STS,
ZMAT3, ASAP1, PXK, WNT5A, LPAR1, SNAI2, SRPX2, TMEM39A, LTBP2, C14orf132, ERMP1, PCDHGB1, PCDHGA11, SEPTIN11, SYPL2, RP11-730A19.9, DDR2, MKX, TIMP2, MASP1, DUSP7, VAX2, PCDHGA12, PCDHGA4, BAG2,
TFAP2C, LOX, PCDHGA2, KCTD7, PDGFRB, KCND2, FADS2, PCDHGA3, SEMA5A, SHC3, CALU, MBNL2, SCN8A, CDK2AP1, PLBD2, DRAM1, FRMD6, MAMLD1, DSEL, HTR2B, ADRA1D, FBLN5, TRAM2, TGFBI, LRP12,
PCDHGB3, CREB3L2, PEAR1, RP5-878I13.2, CYP2F2P, NID1, TPM4, RECK, FBXL7, PHTF2, CSMD2, SH3PXD2A, FNDC3A, AC012065.5, KDELR3, NT5E, PRKCA, RAI14, F2R, PWWP3B, EVC, CUX1, PCDHGB5, IRS1, ZNF516,
COX7CP1, LAMA1, FGF7, APBB2, SPIRE1, MMP2, THBS2, AC000078.5, HCN2, EHD3, RP11-589M4.4, BDKRB2, MOSPD1, ADAM12, GJA3, SOCS5, NIPAL2, MAGOH3P, PRNP, LINC02693, RP11-72M10.4, GPR137B, GOLGA7, AHRR, WNK1,
KLF17P2, NALF1, ST6GALNAC4P1, HTR1B, LOXL2, CDH13, AXL, TULP3, CLMP, ATP2B4, RP4-614C10.1, ZKSCAN8, MYOF, MINAR1, LPCAT2, VEGFC, DKK3, FOXJ2, WASF3, OLFML2A, RP5-1142J19.2, SPOCD1, MAP1LC3B, UBAP2L, EGFR,
PDE7B, SRP68P3, RNF182, TSPAN5, CD44, RHBDD1, PHF21A, RND3, SPART, YWHAQP6, OTULINL, LRCH2, GPR176, RP11-792A8.3, PXDN, TPP1, TNFRSF19, NID2, INSYN2B, MMP14, VGLL3, MXRA7, MTMR2, CALD1, DPY19L2P5,
GABRA5, KCTD10, ULBP2, RP11-339B21.8, EPAS1, ATMIN, PCYOX1, OXTR, RAB23, RBFOX2, MSANTD3, RP11-111F5.2, TRIM5, RP11-310H4.6, PCDHGA1, GS1-184P14.2, SLC7A11, TSSK5P, KIRREL1, CRTAP, PDCD1LG2, PSD3, DNM1P34, TBX3, LATS2,
PRR16, STT3A, ANKRD28, SNX19, VAT1L, PARVA, TSLIG3A, SPMAP2L, FBXO10, TSHZ3, ZEB1, MYO5A, RP11-100G15.7, C1QTNF7, PCDHGA10, SYT11, BICC1, PDGFC, TPST1, ADAM9, SEC24D, HS3ST3A1, ADAMTS12, CTA-253N17.1, GORASP2,
C21orf140, RP11-690I21.1, KLHL29, FKBP10, SEC31A, DYRK3, SLC16A2, STX2, NSMAF, ATP8B2, PATL1, FAM171B, RP11-563H6.1, MMGT1, GLIS1, FMN2, NETO1, GDF1, ZNF281, JAZF1, CITED2, RASL11B, FAM43A, DPYSL2, F3,
RP11-381E24.1, UST, DAB2, ITGAV, C11orf87, RASA3, UBQLN2, ZSWIM5P1, ARCN1, TMEM185B, RP11-438J1.1, RP11-212D19.4, CTD-2010I16.1, CH17-164J11.1, VASN, SCD, PCOLCE, KLF7, GARS1, GATAD2B, ITGA11, DCBLD1, TMEM26, TNRC6A, CD109,
ELOVL5, SLC35E1P1, FARP1, UBFD1, RP11-17P16.2, COL6A3, IRX2, HOXD3, PLPPR4, MRC2, ARHGAP23, CSRNP2, DZIP1, TBL1X, TSHZ1, CTD-2228K2.1, UBASH3B, CTD-2228K2.2, ZNF618, DCBLD2, AC074338.4, CDC42EP3, EIF2AK4, SLC39A6, RPS26P15
